SEC61B (Homo sapiens): relations recorded in curated interaction databases (part 2 of 2)

SEC61B interacts with OR3A2 (HPRD) [PMID 15174051]; OR8D2 (HPRD) [PMID 15174051]; OSBPL10 (BioGRID) [PMID 32788342]; OSBPL11 (BioGRID) [PMID 34079125]; OSBPL2 (BioGRID) [PMID 32788342, 34079125]; OSBPL8 (BioGRID) [PMID 34079125, 35271311]; OSBPL9 (BioGRID) [PMID 34079125]; OTUB1 (IntAct/BioGRID) [PMID 26752685]; P3H1 (BioGRID) [PMID 34079125]; P4HA1 (BioGRID) [PMID 34079125]; P4HA2 (BioGRID) [PMID 34079125]; P4HB (BioGRID) [PMID 34079125]; PALB2 (HPRD) [PMID 15174051]; PALD1 (BioGRID) [PMID 32788342, 34079125]; PARP16 (BioGRID) [PMID 34079125]; PBXIP1 (BioGRID) [PMID 32788342, 34079125]; PCDH1 (HPRD) [PMID 15174051]; PCED1B (HPRD) [PMID 15174051]; PCYOX1 (BioGRID) [PMID 34079125]; PDCL (BioGRID) [PMID 34079125]; PDE3B (BioGRID) [PMID 32788342, 34079125]; PDE4B (HPRD) [PMID 15174051]; PDIA3 (BioGRID) [PMID 34079125]; PDIA4 (BioGRID) [PMID 34079125]; PDIA5 (BioGRID) [PMID 34079125].
SEC61B interacts with PDIA6 (BioGRID) [PMID 34079125]; PDZD8 (BioGRID) [PMID 32788342, 34079125]; PDZRN4 (HPRD) [PMID 15174051]; PEG3 (HPRD) [PMID 15174051]; PF4V1 (HPRD) [PMID 15174051]; PFKL (HPRD) [PMID 12840015]; PGRMC1 (BioGRID) [PMID 32788342, 34079125, 35271311]; PGRMC2 (BioGRID) [PMID 34079125, 35271311]; PHB1 (BioGRID) [PMID 31536960]; PIGO (BioGRID) [PMID 34079125]; PIGS (BioGRID) [PMID 34079125]; PIGT (BioGRID) [PMID 34079125]; PIGU (BioGRID) [PMID 34079125]; PINK1 (BioGRID) [PMID 31300519]; PKMYT1 (BioGRID) [PMID 32788342, 34079125]; PLA2G4F (HPRD) [PMID 15174051]; PLAG1 (HPRD) [PMID 15174051]; PLD3 (BioGRID) [PMID 34079125]; PLEKHA4 (BioGRID) [PMID 31091453]; PLEKHA8 (BioGRID) [PMID 32788342]; PLOD1 (BioGRID) [PMID 34079125]; PLOD2 (BioGRID) [PMID 34079125]; PLOD3 (BioGRID) [PMID 34079125]; PLXNB2 (BioGRID) [PMID 32788342, 34079125]; POFUT1 (BioGRID) [PMID 34079125].
SEC61B interacts with POFUT2 (BioGRID) [PMID 34079125]; POGLUT2 (BioGRID) [PMID 34079125]; POGLUT3 (BioGRID) [PMID 34079125]; POLR1E (BioGRID) [PMID 35271311]; POM121 (BioGRID) [PMID 34079125]; POM121C (BioGRID) [PMID 34079125]; POMK (IntAct/BioGRID) [PMID 32707033]; POR (BioGRID) [PMID 32788342, 34079125, 35271311]; POU6F2 (HPRD) [PMID 15174051]; PPBP (HPRD) [PMID 15174051]; PPIB (BioGRID) [PMID 34079125]; PPIC (BioGRID) [PMID 34079125]; PPP1R15B (BioGRID) [PMID 34079125]; PRAF2 (BioGRID) [PMID 34079125]; PRDX4 (BioGRID) [PMID 34079125]; PREB (BioGRID) [PMID 32788342, 34079125, 35271311]; PRG4 (HPRD) [PMID 15174051]; PRKCD (BioGRID) [PMID 34079125]; PRKCSH (BioGRID) [PMID 34079125]; PRKCZ (IntAct/BioGRID) [PMID 32707033]; PRKDC (BioGRID) [PMID 35271311]; PRKN (BioGRID) [PMID 35256949]; PRR11 (BioGRID) [PMID 32788342]; PRSS3 (HPRD) [PMID 15174051]; PSIP1 (BioGRID) [PMID 32788342].
SEC61B interacts with PTDSS1 (BioGRID) [PMID 32788342, 34079125]; PTK7 (BioGRID) [PMID 34079125]; PTPN1 (BioGRID) [PMID 32788342, 34079125]; PTPN2 (BioGRID) [PMID 32788342, 34079125]; PTPRF (BioGRID) [PMID 34079125]; PTPRK (BioGRID) [PMID 34079125]; PTRH2 (BioGRID) [PMID 35271311]; PXDN (BioGRID) [PMID 34079125]; QTRT2 (HPRD) [PMID 15174051]; RAB11A (BioGRID) [PMID 32788342, 34079125]; RAB11B (BioGRID) [PMID 35271311]; RAB18 (BioGRID) [PMID 35271311]; RAB1B (BioGRID) [PMID 35271311]; RAB21 (BioGRID) [PMID 35271311]; RAB29 (BioGRID) [PMID 34079125, 35271311]; RAB2A (BioGRID) [PMID 35271311]; RAB3GAP1 (BioGRID) [PMID 34079125]; RAB3GAP2 (BioGRID) [PMID 34079125]; RAB5C (BioGRID) [PMID 35271311]; RAB7A (BioGRID) [PMID 31536960, 32788342, 34079125, 34432599]; RAB9A (BioGRID) [PMID 34079125]; RABGAP1 (BioGRID) [PMID 35271311]; RABL3 (BioGRID) [PMID 32788342, 34079125]; RACK1 (BioGRID) [PMID 35271311]; RAD18 (BioGRID) [PMID 35271311].
SEC61B interacts with RAF1 (BioGRID) [PMID 36244648]; RANBP2 (HPRD) [PMID 15174051]; RANBP3 (HPRD) [PMID 15174051]; RANBP6 (BioGRID) [PMID 34079125]; RANGAP1 (BioGRID) [PMID 32788342]; RARA (BioGRID) [PMID 35271311]; RBM11 (BioGRID) [PMID 34079125]; RBM8A (BioGRID) [PMID 35271311]; RBX1 (HPRD) [PMID 17392787]; RCN1 (BioGRID) [PMID 34079125]; RCN2 (BioGRID) [PMID 34079125]; RDH11 (BioGRID) [PMID 34079125]; RECQL4 (BioGRID) [PMID 29229926]; REEP4 (BioGRID) [PMID 34079125]; RESF1 (HPRD) [PMID 15174051]; RETREG1 (BioGRID) [PMID 34079125]; RFT1 (BioGRID) [PMID 32788342, 34079125]; RGPD5 (BioGRID) [PMID 34079125]; RGPD6 (BioGRID) [PMID 34079125]; RHBDD1 (BioGRID) [PMID 31177093]; RINT1 (BioGRID) [PMID 34079125]; RIOX1 (IntAct/BioGRID) [PMID 24981860]; RIPK4 (IntAct/BioGRID) [PMID 26972000]; RLF (HPRD) [PMID 15174051]; RMDN3 (BioGRID) [PMID 34079125].
SEC61B interacts with RNF4 (BioGRID) [PMID 29180619]; RNH1 (BioGRID) [PMID 35271311]; RPL10 (BioGRID) [PMID 35271311]; RPL10A (BioGRID) [PMID 35271311]; RPL11 (BioGRID) [PMID 35271311]; RPL12 (BioGRID) [PMID 35271311]; RPL13 (BioGRID) [PMID 35271311]; RPL13A (BioGRID) [PMID 35271311]; RPL14 (BioGRID) [PMID 35271311]; RPL15 (BioGRID) [PMID 35271311]; RPL17 (BioGRID) [PMID 35271311]; RPL18 (BioGRID) [PMID 35271311]; RPL18A (BioGRID) [PMID 35271311]; RPL19 (BioGRID) [PMID 35271311]; RPL21 (BioGRID) [PMID 35271311]; RPL22 (BioGRID) [PMID 35271311]; RPL23 (BioGRID) [PMID 35271311]; RPL23A (BioGRID) [PMID 35271311]; RPL24 (BioGRID) [PMID 35271311]; RPL26L1 (BioGRID) [PMID 35271311]; RPL27 (BioGRID) [PMID 35271311]; RPL27A (BioGRID) [PMID 35271311]; RPL28 (BioGRID) [PMID 35271311]; RPL29 (BioGRID) [PMID 35271311]; RPL3 (BioGRID) [PMID 35271311].
SEC61B interacts with RPL30 (BioGRID) [PMID 35271311]; RPL31 (BioGRID) [PMID 35271311]; RPL32 (BioGRID) [PMID 35271311]; RPL34 (BioGRID) [PMID 35271311]; RPL35 (BioGRID) [PMID 35271311]; RPL36 (BioGRID) [PMID 35271311]; RPL36AL (BioGRID) [PMID 35271311]; RPL38 (BioGRID) [PMID 35271311]; RPL39 (BioGRID) [PMID 35271311]; RPL4 (BioGRID) [PMID 35271311]; RPL5 (BioGRID) [PMID 35271311]; RPL6 (BioGRID) [PMID 25877867, 35271311]; RPL7 (BioGRID) [PMID 35271311]; RPL7A (BioGRID) [PMID 35271311]; RPL8 (BioGRID) [PMID 35271311]; RPL9 (BioGRID) [PMID 35271311]; RPL9P7 (BioGRID) [PMID 35271311]; RPL9P8 (BioGRID) [PMID 35271311]; RPLP0 (BioGRID) [PMID 35271311]; RPLP1 (BioGRID) [PMID 35271311]; RPLP2 (BioGRID) [PMID 35271311]; RPN1 (BioGRID) [PMID 34079125, 35271311]; RPN2 (BioGRID) [PMID 34079125, 35271311]; RPS10 (BioGRID) [PMID 35271311]; RPS11 (BioGRID) [PMID 35271311].
SEC61B interacts with RPS12 (BioGRID) [PMID 35271311]; RPS13 (BioGRID) [PMID 35271311]; RPS14 (BioGRID) [PMID 35271311]; RPS15 (BioGRID) [PMID 35271311]; RPS15A (BioGRID) [PMID 35271311]; RPS16 (BioGRID) [PMID 35271311]; RPS17 (BioGRID) [PMID 35271311]; RPS18 (BioGRID) [PMID 35271311]; RPS19 (BioGRID) [PMID 35271311]; RPS2 (BioGRID) [PMID 35271311]; RPS20 (BioGRID) [PMID 35271311]; RPS21 (BioGRID) [PMID 35271311]; RPS23 (BioGRID) [PMID 35271311]; RPS24 (BioGRID) [PMID 35271311]; RPS25 (BioGRID) [PMID 35271311]; RPS26 (BioGRID) [PMID 35271311]; RPS27 (BioGRID) [PMID 35271311]; RPS27A (BioGRID) [PMID 34079125]; RPS27L (BioGRID) [PMID 35271311]; RPS28 (BioGRID) [PMID 35271311]; RPS3 (BioGRID) [PMID 35271311]; RPS3A (BioGRID) [PMID 35271311]; RPS4X (BioGRID) [PMID 35271311]; RPS5 (BioGRID) [PMID 35271311]; RPS6 (BioGRID) [PMID 35271311].
SEC61B interacts with RPS7 (BioGRID) [PMID 35271311]; RPS8 (BioGRID) [PMID 35271311]; RPS9 (BioGRID) [PMID 25877867, 35271311]; RPSA (BioGRID/HPRD) [PMID 16212417, 35271311]; RRBP1 (BioGRID) [PMID 34079125]; RRP12 (BioGRID) [PMID 34079125]; RTN1 (BioGRID) [PMID 34079125]; RTN3 (BioGRID) [PMID 34079125]; RTN4 (BioGRID) [PMID 34079125]; RYR2 (HPRD) [PMID 15174051]; SACS (HPRD) [PMID 15174051]; SAR1A (BioGRID) [PMID 34079125]; SAR1B (BioGRID) [PMID 34079125]; SAYSD1 (BioGRID) [PMID 36848233]; SCAF1 (HPRD) [PMID 15174051]; SCARF2 (BioGRID) [PMID 32788342]; SCCPDH (BioGRID) [PMID 31536960]; SCD (BioGRID) [PMID 32788342]; SCD5 (BioGRID) [PMID 32788342, 34079125]; SCFD1 (BioGRID) [PMID 32788342, 34079125, 35271311]; SCN5A (HPRD) [PMID 15174051]; SDF4 (BioGRID) [PMID 34079125]; SEC16A (BioGRID) [PMID 34079125]; SEC22B (BioGRID) [PMID 32788342, 34079125]; SEC23A (HPRD) [PMID 16212417].
SEC61B interacts with SEC23IP (BioGRID) [PMID 34079125]; SEC24A (BioGRID) [PMID 34079125]; SEC24B (BioGRID) [PMID 34079125]; SEC61A1 (BioGRID/HPRD) [PMID 9585408, 10212142, 18555783, 26085089, 32788342, 34079125 and 1 more]; SEC61A2 (IntAct/BioGRID/HPRD) [PMID 10212142, 30021884, 35271311]; SEC61G (BioGRID/HPRD) [PMID 10212142, 35271311]; SEC62 (BioGRID) [PMID 34079125, 35271311]; SEC63 (BioGRID/HPRD) [PMID 10799540, 32788342, 33957083, 34079125, 35271311]; SEL1L (BioGRID) [PMID 34079125]; SELENOF (BioGRID) [PMID 35271311]; SELENOS (BioGRID) [PMID 34079125]; SELENOT (BioGRID) [PMID 34079125]; SEMA4C (BioGRID) [PMID 34079125]; SEMA6C (HPRD) [PMID 15174051]; SENP1 (BioGRID) [PMID 34079125]; SENP2 (BioGRID) [PMID 32788342, 34079125]; SERBP1 (BioGRID) [PMID 35271311]; SERINC3 (HPRD) [PMID 18381890]; SERP1 (HPRD) [PMID 10601334]; SERPING1 (HPRD) [PMID 15174051]; SERPINH1 (BioGRID) [PMID 34079125]; SETX (HPRD) [PMID 15174051]; SFPQ (HPRD) [PMID 12840015]; SGO2 (HPRD) [PMID 15174051]; SGPL1 (BioGRID) [PMID 32788342].
SEC61B interacts with SGTA (BioGRID) [PMID 20516149, 23533635]; SH3BP5 (HPRD) [PMID 15174051]; SHROOM3 (BioGRID) [PMID 34079125]; SIL1 (BioGRID) [PMID 34079125]; SKP2 (HPRD) [PMID 16537899]; SLA2 (HPRD) [PMID 15174051]; SLC12A2 (BioGRID) [PMID 32788342, 34079125]; SLC15A3 (IntAct/BioGRID) [PMID 30833792]; SLC1A5 (HPRD) [PMID 15174051]; SLC25A13 (HPRD) [PMID 15174051]; SLC25A3 (BioGRID) [PMID 31536960]; SLC25A5 (BioGRID) [PMID 31536960]; SLC27A2 (BioGRID) [PMID 34079125, 35271311]; SLC27A4 (BioGRID) [PMID 34079125]; SLC30A9 (BioGRID) [PMID 32788342]; SLC33A1 (BioGRID) [PMID 34079125]; SLC35A3 (BioGRID) [PMID 34079125]; SLC38A2 (BioGRID) [PMID 34079125]; SLC39A14 (BioGRID) [PMID 34079125]; SLC39A7 (BioGRID) [PMID 32788342]; SLC3A2 (BioGRID) [PMID 32788342, 34079125]; SLC4A2 (BioGRID) [PMID 34079125]; SLC4A7 (BioGRID) [PMID 32788342, 34079125]; SLC6A15 (BioGRID) [PMID 34079125]; SLC6A8 (BioGRID) [PMID 32788342, 34079125].
SEC61B interacts with SLC9A1 (BioGRID) [PMID 34079125]; SLC9A8 (HPRD) [PMID 15174051]; SLIT2 (BioGRID) [PMID 34079125]; SLMAP (BioGRID) [PMID 34079125]; SMARCB1 (BioGRID) [PMID 35271311]; SMCR8 (BioGRID) [PMID 34079125]; SMIM12 (BioGRID) [PMID 32788342, 34079125]; SMPD4 (BioGRID) [PMID 32788342, 34079125]; SNAP29 (BioGRID) [PMID 32788342, 34079125]; SNAP47 (BioGRID) [PMID 34079125]; SND1 (BioGRID) [PMID 34079125]; SNW1 (HPRD) [PMID 12840015]; SNX19 (BioGRID) [PMID 34079125]; SOAT1 (BioGRID) [PMID 32788342, 34079125]; SON (BioGRID) [PMID 35271311]; SORBS3 (HPRD) [PMID 15174051]; SPAST (HPRD) [PMID 15174051]; SPATA31A7 (HPRD) [PMID 15174051]; SPC25 (BioGRID/HPRD) [PMID 9585408]; SPCS2 (BioGRID) [PMID 34079125]; SPCS3 (BioGRID) [PMID 34079125]; SPDL1 (BioGRID) [PMID 32788342]; SPINT2 (BioGRID) [PMID 32788342]; SPTLC1 (BioGRID) [PMID 34079125]; SRP19 (BioGRID) [PMID 35271311].
SEC61B interacts with SRP54 (BioGRID) [PMID 34079125]; SRP68 (BioGRID) [PMID 35271311]; SRP72 (BioGRID) [PMID 34079125, 35271311]; SRPRA (BioGRID) [PMID 34079125]; SRPRB (BioGRID) [PMID 34079125, 35271311]; SSB (BioGRID) [PMID 35271311]; SSR1 (IntAct/BioGRID) [PMID 17380188, 25877867, 34079125, 35271311]; SSR2 (IntAct/DIP) [PMID 18724357]; SSR3 (BioGRID) [PMID 35271311]; SSR4 (BioGRID) [PMID 35271311]; ST13 (HPRD) [PMID 15174051]; ST7 (BioGRID) [PMID 34079125]; STBD1 (BioGRID) [PMID 34079125]; STIM1 (BioGRID) [PMID 34079125]; STIM2 (BioGRID) [PMID 34079125]; STING1 (IntAct/DIP/BioGRID) [PMID 18724357, 34079125]; STK31 (IntAct/BioGRID) [PMID 24981860]; STT3A (BioGRID) [PMID 34079125]; STT3B (BioGRID) [PMID 34079125]; STX18 (BioGRID) [PMID 32788342, 34079125]; STX5 (BioGRID) [PMID 34079125]; STX8 (BioGRID) [PMID 32788342, 34079125]; SUCO (BioGRID) [PMID 32788342]; SUMF2 (BioGRID) [PMID 34079125]; SUN1 (BioGRID) [PMID 34079125].
SEC61B interacts with SUN2 (BioGRID) [PMID 34079125]; SUPT3H (HPRD) [PMID 11564863]; SUPT5H (BioGRID) [PMID 29395067]; SURF4 (BioGRID) [PMID 34079125]; SYAP1 (BioGRID) [PMID 32788342, 34079125]; SYNE1 (BioGRID) [PMID 34079125]; SYNE2 (BioGRID) [PMID 34079125]; TACC1 (BioGRID) [PMID 32788342, 34079125]; TACC2 (BioGRID) [PMID 34079125]; TAF1 (BIND) [PMID 12808131]; TAOK2 (BioGRID) [PMID 34079125]; TAPT1 (BioGRID) [PMID 32788342, 34079125]; TBC1D20 (BioGRID) [PMID 34079125]; TBL2 (BioGRID) [PMID 32788342, 34079125]; TBL3 (HPRD) [PMID 17392787]; TCTN3 (BioGRID) [PMID 34079125]; TENM3 (BioGRID) [PMID 34079125]; TEX2 (BioGRID) [PMID 34079125]; TEX264 (BioGRID) [PMID 32788342, 34079125, 35271311]; TFRC (BioGRID) [PMID 34079125]; TGM2 (HPRD) [PMID 16212417]; TGOLN2 (BioGRID) [PMID 35696571]; THRAP3 (HPRD) [PMID 15174051]; TIAM1 (HPRD) [PMID 15174051]; TLE2 (HPRD) [PMID 17041588].
SEC61B interacts with TLN2 (HPRD) [PMID 15174051]; TMCC3 (BioGRID) [PMID 34079125]; TMCO1 (BioGRID) [PMID 32788342, 34079125]; TMED10 (BioGRID) [PMID 34079125, 35271311]; TMED2 (BioGRID) [PMID 34079125]; TMED8 (BioGRID) [PMID 34079125, 35271311]; TMED9 (BioGRID) [PMID 34079125]; TMEM109 (BioGRID) [PMID 34079125]; TMEM115 (HPRD) [PMID 15174051]; TMEM131 (BioGRID) [PMID 32788342, 34079125]; TMEM131L (BioGRID) [PMID 34079125]; TMEM161A (BioGRID) [PMID 34079125]; TMEM161B (BioGRID) [PMID 34079125]; TMEM199 (BioGRID) [PMID 32788342, 34079125]; TMEM201 (BioGRID) [PMID 34079125]; TMEM209 (BioGRID) [PMID 32788342, 34079125]; TMEM214 (BioGRID) [PMID 32788342, 34079125]; TMEM245 (BioGRID) [PMID 34079125]; TMEM38B (BioGRID) [PMID 32788342, 34079125]; TMEM43 (BioGRID) [PMID 32788342, 34079125, 35271311]; TMEM9 (BioGRID) [PMID 32788342, 34079125]; TMPO (BioGRID) [PMID 34079125]; TMTC3 (BioGRID) [PMID 34079125]; TMX1 (BioGRID) [PMID 34079125, 35271311]; TMX3 (BioGRID) [PMID 32788342, 34079125, 35271311].
SEC61B interacts with TMX4 (BioGRID) [PMID 32788342, 34079125]; TNFRSF11A (BioGRID) [PMID 32788342]; TOR1A (BioGRID) [PMID 34079125]; TOR1AIP1 (BioGRID) [PMID 32788342, 34079125]; TOR1AIP2 (BioGRID) [PMID 34079125, 35271311]; TP53I11 (BioGRID) [PMID 34079125]; TRAM1 (HPRD) [PMID 9512475]; TRAM2 (BioGRID) [PMID 32788342]; TRAPPC11 (HPRD) [PMID 15174051]; TRIM13 (BioGRID) [PMID 32788342, 34079125]; TRIM28 (HPRD) [PMID 16212417]; TRIM31 (BioGRID) [PMID 34650049]; TRPM4 (BioGRID) [PMID 34079125]; TRPM7 (BioGRID) [PMID 34079125]; TSC1 (HPRD) [PMID 18381890]; TSC2 (HPRD) [PMID 18381890]; TSC22D1 (HPRD) [PMID 15174051]; TTC13 (BioGRID) [PMID 34079125]; TTC17 (BioGRID) [PMID 34079125]; TTN (HPRD) [PMID 15174051]; TTPAL (HPRD) [PMID 15174051]; TTR (HPRD) [PMID 15174051]; TUBA1C (IntAct/BioGRID) [PMID 26496610]; TUBB (HPRD) [PMID 12840015]; TUBB4A (HPRD) [PMID 12840015].
SEC61B interacts with TXNDC16 (BioGRID) [PMID 34079125]; TXNDC5 (BioGRID) [PMID 34079125]; TYW1 (BioGRID) [PMID 34079125]; UBA52 (BioGRID) [PMID 34079125]; UBB (BioGRID) [PMID 34079125]; UBC (BioGRID) [PMID 34079125]; UBE2J1 (BioGRID) [PMID 34079125]; UBE2O (BioGRID) [PMID 36273042]; UBE4A (BioGRID) [PMID 34079125, 35271311]; UBL4A (BioGRID) [PMID 20676083, 34079125]; UBR5 (HPRD) [PMID 12840015]; UBXN4 (BioGRID) [PMID 34079125, 35271311]; UBXN8 (BioGRID) [PMID 32788342, 34079125]; UFL1 (BioGRID) [PMID 34079125]; UFSP2 (BioGRID) [PMID 35271311]; UGGT1 (BioGRID) [PMID 34079125]; UGGT2 (BioGRID) [PMID 34079125]; UGT8 (BioGRID) [PMID 34079125]; USE1 (BioGRID) [PMID 32788342, 34079125]; USP20 (BioGRID) [PMID 34079125]; USP33 (BioGRID) [PMID 32788342, 34079125]; USP40 (HPRD) [PMID 11673459]; USP9X (BioGRID) [PMID 34079125]; VAMP3 (BioGRID/HPRD) [PMID 16169070, 34079125]; VANGL1 (BioGRID) [PMID 32788342, 34079125].
SEC61B interacts with VANGL2 (BioGRID) [PMID 32788342, 34079125]; VAPA (BioGRID) [PMID 34079125, 35271311]; VAPB (BioGRID) [PMID 34079125]; VCAM1 (BIND/IntAct) [PMID 16015337, 22623428]; VEZT (BioGRID) [PMID 32788342, 34079125]; VKORC1L1 (BioGRID) [PMID 34079125]; VLDLR (BioGRID) [PMID 34079125]; VMP1 (BioGRID) [PMID 34079125]; VPS13A (BioGRID) [PMID 34079125]; VRK2 (BioGRID) [PMID 32788342, 34079125]; WDR41 (BioGRID) [PMID 34079125]; WDR44 (BioGRID) [PMID 34079125]; WLS (BioGRID) [PMID 34079125]; WWP2 (BioGRID) [PMID 31048545]; XPO1 (BioGRID) [PMID 34079125]; XXYLT1 (BioGRID) [PMID 34079125, 35271311]; YIF1A (BioGRID) [PMID 34079125]; YKT6 (BioGRID) [PMID 34079125]; ZC2HC1A (BioGRID) [PMID 35271311]; ZC3H18 (BioGRID) [PMID 29298432]; ZC3HAV1 (BioGRID) [PMID 32788342, 34079125]; ZMPSTE24 (BioGRID) [PMID 32788342, 34079125]; ZNF131 (BioGRID) [PMID 26841866]; ZNF232 (HPRD) [PMID 15174051]; ZNF292 (HPRD) [PMID 15174051].
SEC61B interacts with ZNF622 (BioGRID) [PMID 34079125]; ZRANB1 (BioGRID) [PMID 35944360]; ZRANB2 (HPRD) [PMID 18332868]; ZW10 (BioGRID) [PMID 34079125].
SEC61B is in a complex with SEC61A1 (IntAct) [PMID 14681455, 35940906]; SEC61A2 (IntAct) [PMID 14681455, 35940906]; SEC61G (IntAct) [PMID 14681455, 35940906]; UFD1 (CORUM) [PMID 15215856]; VCP (CORUM) [PMID 15215856].